Organism: Xenopus tropicalis
Source: Alliance of Genome Resources disease annotations
Evidence codes: IEA electronic annotation

Associated genes (1):
- scn4a (sodium channel, voltage gated, type IV alpha subunit): implicated via orthology, IEA based on SCN4A (Hsa)

Disease: paramyotonia congenita of Von Eulenburg
A neuromuscular disease characterized by onset in infancy or early childhood of bouts of myotonia and muscle weakness that are increased by cold exposure that has material basis in heterozygous mutation in the SCN4A gene on chromosome 17q23.3.
Identifier: DOID:0111538
Synonyms: Eulenburg disease; myotonia congenita intermittens; paralysis periodica paramyotonica; PARAMYOTONIA CONGENITA; PMC; Von Eulenburg paramyotonia congenita
Parent terms: is a autosomal dominant disease; is a myotonic disease
